# Epididymis

Organism: Rattus norvegicus
Source: miEAA, Published expressed tissue mature

microRNAs (271):
rno-let-7a-1-3p, rno-let-7a-5p, rno-let-7b, rno-let-7b-3p, rno-let-7c-1-3p, rno-let-7c-5p, rno-let-7d, rno-let-7e, rno-let-7f-5p, rno-let-7i, rno-miR-1-3p, rno-miR-1-5p, rno-miR-100-5p, rno-miR-101a-3p, rno-miR-101b-3p, rno-miR-103-3p, rno-miR-106b-5p, rno-miR-107-3p, rno-miR-10a-3p, rno-miR-10a-5p, rno-miR-10b-3p, rno-miR-10b-5p, rno-miR-1188-3p, rno-miR-1224, rno-miR-1249,
rno-miR-125a-3p, rno-miR-125a-5p, rno-miR-125b-5p, rno-miR-126a-3p, rno-miR-126a-5p, rno-miR-127-3p, rno-miR-128-3p, rno-miR-129-1-3p, rno-miR-130a-3p, rno-miR-130b-3p, rno-miR-133a-3p, rno-miR-133b-3p, rno-miR-135a-3p, rno-miR-135a-5p, rno-miR-136-5p, rno-miR-139-3p, rno-miR-139-5p, rno-miR-140-3p, rno-miR-140-5p, rno-miR-141-3p, rno-miR-142-3p, rno-miR-142-5p, rno-miR-143-3p, rno-miR-143-5p, rno-miR-145-5p,
rno-miR-146a-5p, rno-miR-146b-5p, rno-miR-148b-3p, rno-miR-150-3p, rno-miR-150-5p, rno-miR-151-5p, rno-miR-152-3p, rno-miR-154-5p, rno-miR-15b-3p, rno-miR-15b-5p, rno-miR-16-5p, rno-miR-17-5p, rno-miR-181a-1-3p, rno-miR-181a-5p, rno-miR-181b-5p, rno-miR-181c-5p, rno-miR-181d-5p, rno-miR-182, rno-miR-183-5p, rno-miR-185-5p, rno-miR-186-5p, rno-miR-188-5p, rno-miR-18a-5p, rno-miR-190a-5p, rno-miR-191a-3p,
rno-miR-192-5p, rno-miR-193a-3p, rno-miR-194-5p, rno-miR-1949, rno-miR-195-5p, rno-miR-196a-5p, rno-miR-196b-5p, rno-miR-196c-5p, rno-miR-199a-3p, rno-miR-199a-5p, rno-miR-19a-3p, rno-miR-19b-3p, rno-miR-200a-3p, rno-miR-200a-5p, rno-miR-200b-3p, rno-miR-200b-5p, rno-miR-200c-3p, rno-miR-201-3p, rno-miR-201-5p, rno-miR-202-3p, rno-miR-203a-3p, rno-miR-204-5p, rno-miR-205, rno-miR-20a-5p, rno-miR-20b-5p,
rno-miR-21-5p, rno-miR-210-3p, rno-miR-211-3p, rno-miR-211-5p, rno-miR-214-3p, rno-miR-218a-5p, rno-miR-219a-5p, rno-miR-22-3p, rno-miR-22-5p, rno-miR-221-3p, rno-miR-222-3p, rno-miR-223-3p, rno-miR-23a-3p, rno-miR-23b-3p, rno-miR-24-2-5p, rno-miR-24-3p, rno-miR-25-3p, rno-miR-26a-5p, rno-miR-26b-5p, rno-miR-27a-3p, rno-miR-27b-3p, rno-miR-28-5p, rno-miR-290, rno-miR-296-5p, rno-miR-2985,
rno-miR-299a-5p, rno-miR-29a-3p, rno-miR-29a-5p, rno-miR-29b-3p, rno-miR-29c-3p, rno-miR-29c-5p, rno-miR-300-3p, rno-miR-301a-3p, rno-miR-3085, rno-miR-30a-3p, rno-miR-30a-5p, rno-miR-30b-3p, rno-miR-30b-5p, rno-miR-30c-2-3p, rno-miR-30c-5p, rno-miR-30d-5p, rno-miR-30e-3p, rno-miR-30e-5p, rno-miR-31a-3p, rno-miR-31a-5p, rno-miR-32-5p, rno-miR-320-3p, rno-miR-322-3p, rno-miR-322-5p, rno-miR-324-3p,
rno-miR-324-5p, rno-miR-326-3p, rno-miR-328a-3p, rno-miR-328a-5p, rno-miR-329-3p, rno-miR-33-5p, rno-miR-331-3p, rno-miR-331-5p, rno-miR-335, rno-miR-337-3p, rno-miR-338-3p, rno-miR-340-3p, rno-miR-340-5p, rno-miR-342-3p, rno-miR-342-5p, rno-miR-345-5p, rno-miR-347, rno-miR-34a-5p, rno-miR-34b-3p, rno-miR-34b-5p, rno-miR-34c-5p, rno-miR-352, rno-miR-3544, rno-miR-3547, rno-miR-3549,
rno-miR-3558-3p, rno-miR-3559-5p, rno-miR-3562, rno-miR-3573-3p, rno-miR-3580-3p, rno-miR-3584-5p, rno-miR-3585-5p, rno-miR-3588, rno-miR-3593-3p, rno-miR-361-5p, rno-miR-362-3p, rno-miR-363-3p, rno-miR-365-3p, rno-miR-369-5p, rno-miR-374-5p, rno-miR-375-3p, rno-miR-376a-3p, rno-miR-376c-3p, rno-miR-378a-3p, rno-miR-378a-5p, rno-miR-379-5p, rno-miR-384-5p, rno-miR-409a-3p, rno-miR-411-3p, rno-miR-411-5p,
rno-miR-421-3p, rno-miR-423-5p, rno-miR-425-5p, rno-miR-429, rno-miR-434-3p, rno-miR-449a-5p, rno-miR-450a-5p, rno-miR-451-5p, rno-miR-455-3p, rno-miR-463-3p, rno-miR-465-3p, rno-miR-466b-2-3p, rno-miR-466b-3p, rno-miR-466b-5p, rno-miR-471-3p, rno-miR-471-5p, rno-miR-483-3p, rno-miR-483-5p, rno-miR-484, rno-miR-488-3p, rno-miR-494-3p, rno-miR-497-5p, rno-miR-499-5p, rno-miR-500-3p, rno-miR-505-3p,
rno-miR-505-5p, rno-miR-511-3p, rno-miR-532-3p, rno-miR-532-5p, rno-miR-542-3p, rno-miR-542-5p, rno-miR-547-3p, rno-miR-547-5p, rno-miR-582-3p, rno-miR-582-5p, rno-miR-598-3p, rno-miR-652-3p, rno-miR-652-5p, rno-miR-664-3p, rno-miR-667-3p, rno-miR-672-5p, rno-miR-702-3p, rno-miR-741-3p, rno-miR-742-3p, rno-miR-742-5p, rno-miR-743a-3p, rno-miR-743a-5p, rno-miR-743b-3p, rno-miR-743b-5p, rno-miR-7a-1-3p,
rno-miR-7a-5p, rno-miR-7b, rno-miR-871-3p, rno-miR-871-5p, rno-miR-872-5p, rno-miR-874-3p, rno-miR-880-3p, rno-miR-881-3p, rno-miR-881-5p, rno-miR-883-3p, rno-miR-883-5p, rno-miR-92a-3p, rno-miR-92b-3p, rno-miR-93-5p, rno-miR-96-5p, rno-miR-98-5p, rno-miR-99a-3p, rno-miR-99a-5p, rno-miR-99b-5p, rno-miR-9a-3p, rno-miR-9a-5p
